Organism: Arabidopsis thaliana
Source: Gene Ontology annotations
Aspect: biological process
Evidence codes: IDA direct assay; IMP mutant phenotype

Genes annotated directly (2):
- GAPC1 (glyceraldehyde-3-phosphate dehydrogenase C subunit 1): acts upstream of or within, IDA PMID:23569110
- AT5G58330 (lactate/malate dehydrogenase family protein): acts upstream of or within, IMP PMID:24801518

Further genes annotated to more specific terms (5):
- EMB2024 (NagB/RpiA/CoA transferase-like superfamily protein)
- LEJ1 (Cystathionine beta-synthase (CBS) family protein)
- CSK (chloroplast sensor kinase)
- SIGA (sigma factor A)
- ACHT1 (atypical CYS HIS rich thioredoxin 1)

GO term: response to redox state
Any process that results in a change in state or activity of a cell or an organism (in terms of movement, secretion, enzyme production, gene expression, etc.) as a result of a stimulus indicating redox state. Redox state refers to the balance of oxidized versus reduced forms of electron donors and acceptors in an organelle, cell or organ; plastoquinone, glutathione (GSH/GSSG), and nicotinamide nucleotides (NAD+/NADH and NADP+/NADPH) are among the most important.
Identifier: GO:0051775
Synonyms: redox signal response
Parent terms: is a response to stimulus
Child terms with annotated genes: detection of redox state (3); cellular response to redox state (2)
